PFOCR Pathways 2023
Organism: Homo sapiens
Source: Enrichr
Each entry lists genes read from a pathway figure of a published paper.

PMC4768675 F6: ACE, PTCRA, RBPJL, EP300, ADA
PMC3806315 F2: CBS, GLDC, BHMT, MTHFR, MET, DHFR
PMC3806315 F4: GLDC, AMD1, AMD1P2, MET, PHGDH, GNMT
PMC4825019 F5: MAPT, DCTN2, CAMKV, SLC1A2, CS
PMC6476530 F1: CDKN2D, PLK1, CDKN2B, CDH1, CAB39, TSC2, TSC1, MTOR
PMC3808218 F1: IRS1, RHEB, TSC2, TSC1, RICTOR, MTOR
PMC3808934 F1: TBK1, TRAF6, IRF3, TRIM25, FADD, TRAF3, TRIM27, IRF7
PMC3180440 F3: CDK9, CDH2, NFATC3, AKT2, PDK1, MTOR, PDK2
PMC3809361 F1: TIGAR, SCO2, MYC, PTEN, MTOR
PMC3426219 F2: CDH5, MMP2, HGF, MITF, CSPG4
PMC3809585 F3: AXL, TRAF6, TRAF3, GAS6, TLR4, TLR3
PMC3810296 F2: TLR2, MYD88, RELA, AIM2, NLRP6, NOD1, NOD2, TLR4
PMC3810677 F1: EDN1, VHL, ANGPTL4, RACK1, MTOR
PMC3811055 F2: CD86, APC, CD80, CD28, MTOR, IL2
PMC3813872 F7: AKT1, PTEN, ABL1, PDK1, SGK1
PMC3814363 F4: RAD51, DMC1, RHO, ELP4, MMUT, MMAA, RAD50, CFTR
PMC3814391 F7: PCNA, RAD51, BLM, EXO1, DNA2, ATR
PMC3814597 F2: STAT1, STAT2, IRF3, IRF9, TYK2, JAK1
PMC3814639 F2: MAF, KEAP1, CUL3, RBX1-PS, GCLM, RBX1
PMC3814639 F3: MAF, KEAP1, CUL3, RBX1-PS, DPP3, RBX1
PMC5550428 F6: BECN1, BAG3, HSF1, MTOR, CFTR
PMC3889683 F3: RB1, STAT3, PLAU, PTPN13, VEGFA, MAP9
PMC3816228 F2: SYK, TSLP, CCL20, CDH1, MMP9, EGFR, TLR4
PMC5760356 F1: BCR, RBL2, EBP, SYK, BAD, PTEN, GNE, MTOR
PMC7028855 F2: SHH, SMO, SUFU, PTCH1, GLI2, KIF7, GLI1, GLI3
PMC2898418 F10: TRPM2, LCK, CD38, GC, PLCB2
PMC6617733 F1: CAP2, CYLD, TRADD, FADD, TRAF2, MLKL
PMC3819010 F2: PIGQ, MMD, PHB1, MAL, ADK, ATR, GPI, PDC
PMC3819341 F1: SMAD3, SMAD2, SMAD4, FSTL3, MTOR, ALK
PMC3331705 F1: PORCN, BCL9, APC, LRP6, LRP5, TANK
PMC3820435 F3: BAX, TRAF2, ATF6, BID, ATF4
PMC5809980 F4: RHEB, TSC2, TSC1, ATG7, DEPTOR, TRIB3, MTOR
PMC3821580 F2: SNTB1, G6PD, HDAC2, ELN, DMD
PMC3821857 F7: RASA1, DOK2, EGF, KRAS, EGFR
PMC4006928 F1: ATM, PTEN, BMI1, BID, SOD2
PMC3561376 F6: APAF1, TRADD, FADD, TRAF2, BID
PMC3742302 F6: ATM, CDC25B, ATR, MDM2, CDC25C
PMC3822721 F3: NOTCH3, NOTCH4, NOTCH1, NOTCH2, RING1, PIAS1
PMC3822825 F2: APAF1, E2F1, ATM, ATR, MDM2
PMC3822957 F11: APP, NOTCH1, CDK5, CDH2, MAP2, ADAM10, BACE1
